# developmental and epileptic encephalopathy 99

Organism: Rattus norvegicus
Source: Rat Genome Database disease ontology annotations
Evidence codes: ISO sequence orthology

A developmental and epileptic encephalopathy characterized by onset of seizures in early childhood that has material basis in heterozygous mutation in the ATP1A3 gene on chromosome 19q13.

Genes annotated directly (1):
- Atp1a3 (ATPase Na+/K+ transporting subunit alpha 3): ISO from OMIM; ISO from ClinVar PMID:15260953

Identifier: DOID:0070385
Synonyms: DEE99; early infantile epileptic encephalopathy 99
Parent terms: is a autosomal dominant disease; is a developmental and epileptic encephalopathy
